Regulon: IDD7 binding targets
Species: Arabidopsis thaliana
Database: Plant Cistrome DAP-seq (O'Malley et al. 2016)
Family: C2H2
Product: indeterminate(ID)-domain 7
GEO sample: GSM1925243
Assay: DAP-seq on native, methylated leaf genomic DNA
Peaks: 4720
Target rule: peak summit from 1,000 bp upstream to 200 bp downstream of the gene start

Genes with a peak near their start (1794):
AT1G59690, AT5G26790, NDL2, AT2G34230, NATA1, QUL1, BEN1, RCY1, AT2G39950, AT3G01930, MYB31, CALS1, GAE6, AT2G42365, AT3G07250, CYP72C1, VAG2, AT2G17240, CYP706A1, AT5G43180, PG1, APM1, SCRL8, NEK3, GSNAP,
AT3G22968, NCRK, AT1G12460, GGPS1, BAS1, AT3G23300, AT3G51530, AT1G21738, AT3G15350, PDE318, AT1G21800, MIR171c, AT4G11355, EIL2, AT4G09950, DAL1, AT3G22410, AT3G61920, NFD4, VTE5, BBM, AT2G39920, AT2G01220, AT3G27420, AT1G04670,
TBL7, AT1G45242, PLAT1, AT4G26340, AT5G65445, AT4G33980, AT1G47885, AT5G44600, AT5G21100, MYBR1, AT5G10570, DDL, AT3G06590, AT1G22160, AT3G01516, AT3G22970, AT5G48660, AT1G61770, AT3G46600, NAC047, AT2G30830, GA20OX2, AT2G11462, AT5G49580, AMS,
GBF1, AT5G27220, AT1G22830, MT3, PLA-I{beta]2, GUS2, AT5G61670, AT5G08520, AT2G41040, AT2G30560, FAD8, AT5G11230, RTFL2, AT1G22520, ESE3, AT5G59700, AT1G48530, PME1, AT1G71110, RAB7A, CYP94B3, AT5G48960, AT3G62010, AT1G80850, AT3G57980,
ABO3, AT2G42955, AT3G50800, AT4G17790, AT3G21670, AT4G32920, AT5G03220, AT4G37550, AT2G36560, AT1G54720, AT5G02070, AT2G32415, AT4G07990, HGL1, AR401, AT5G63230, MAP70-1, AT5G16240, AT2G38740, PG2, AT3G27884, AT4G18335, VSP2, AGT2, AT1G77600,
AT2G33550, AT3G15940, CYP71B4, AT1G72340, AT4G31330, MIR395e, OZF2, AT5G66985, AT4G19670, AT5G03700, AT5G64552, SRF3, AT5G17760, WRKY19, AT3G04320, AT3G63020, ERO2, AT1G74330, AT3G14160, AT5G66580, CHX18, AT5G66340, AT3G13800, CPK9, AT2G43930,
AT5G48480, AT3G49551, AT2G23690, FRO6, AT3G58430, AT5G43140, BRI1, AT1G18740, AT5G20120, MYB36, AT4G14420, PAP18, AT2G26110, AT1G12340, AT1G30755, AT1G02750, AT3G14067, BHLH101, LSH3, ACR3, PPI1, AT5G20560, WNK2, AT2G34610, AT2G47250,
DBE1, HCF153, AT1G67680, AT3G59200, GTF2H2, AGP26, HDG7, CYP710A4, AT4G24110, AT5G62830, ACR12, AT1G32250, ICDH, AT5G26220, AT3G05640, AT4G38760, MFDX2, AT5G26617, AT5G63350, AT4G12830, ABCB17, EDA1, GRXS13, AT3G07000, AT5G06970,
ZAP1, AT5G18510, AT1G44050, AT3G44940, RPS28, AT5G46720, RLK4, AT3G11280, GC1, AT2G05510, AT2G30230, AT3G14240, NPGR2, AT1G80870, AT1G54410, DEG2, AT1G28590, AT5G40540, ADF10, 4CL8, AT5G49120, JAC1, AT2G22060, AT4G00893, AT2G14520,
AT2G18969, MYB101, AT3G13820, AT4G39900, AT2G32970, AT2G18220, IAA5, AT1G04660, AT4G40080, BT1, AT5G42655, AT5G41920, AT5G52390, ALDH2B4, AT4G14310, AT3G13000, AT2G01023, RHA1B, MYB96, UGT85A1, AT4G05340, AT5G18760, AT5G37160, AT5G40945, AT5G20820,
GATA20, AT5G05600, AT5G42530, AT5G14590, AT1G65120, AT3G17890, ALL1, AT5G01260, XTH25, ROPGEF11, TMT1, CR4, AT1G16180, AT2G35585, AT1G05170, AT5G25230, AT5G07580, PERK14, AT5G27300, CIPK13, RLT2, TAF4, AT2G22820, AT2G05500, AT3G15358,
CSI1, AT3G52285, AT3G59340, AT3G06880, CYP714A2, AT1G51120, AT5G63490, BRX, AT3G52561, AT4G32175, EPR1, MES7, AT3G11285, EDA40, AT1G57590, AT1G13930, PRA1.A3, AT3G26235, BGLU8, DOGT1, SHI, MCT1, MT2A, EBP, NAC014,
AT3G05990, AT4G16980, SDP1-LIKE, CYP96A12, RBP-DR1, SHM1, ATSAC1B, AT1G77200, AT3G22550, AT1G52420, AT4G31420, NAT12, AT4G13800, DNMT2, NAC075, PUP1, AT3G07750, NET4A, CcdA, AT1G05860, AT3G03510, AT2G33280, AT2G03630, AT4G00895, AT1G71070,
AT1G21580, AT5G52820, CRR4, AT4G10910, AT2G44830, AT3G59150, AT2G31690, AT1G60900, AT2G45500, NAC016, AT5G03060, AT5G05657, BAM1, AT1G73602, AT2G31090, EDS5, AT1G16310, AT1G06840, GONST4, CAM1, AT1G77890, AT1G54730, AT4G16610, MUS81, AT4G36970,
AT5G16980, AT1G28100, HAOX2, AT4G15010, AT5G40140, MIR395f, AT3G21570, AT1G19110, AT3G49650, AT2G33850, CYP94D1, AT5G12930, POLGAMMA2, AT5G64150, AT3G18800, AT4G03140, NAC038, CYP76G1, AT4G05070, AT2G21160, ERDL6, AT1G52615, AT5G18990, AT1G75400, AT2G02835,
AT1G17850, EXO70F1, AT2G41890, AT2G40460, EPS1, BBX15, AT3G51720, HB-12, AT1G34570, AT4G33040, AT2G41475, GRI, IPT1, ABCC8, CLC-C, RABE1b, AT4G20420, SEP2, RTFL13, RUG1, AT1G76770, AT1G17744, AT3G18410, AT5G57640, PAB7,
DAG1, AT2G36360, NEK2, ABCA6, SLD1, MPK14, NUDT12, AT5G61412, FLA18, AT1G20890, PME3, FDM3, AT3G11760, AT1G60240, AT3G11745, AT4G13060, AT1G33420, AT4G01170, AT1G72080, AT5G58784, AT3G46540, AT5G25360, AT5G40100, AT1G11700, ALPHA-SNAP2,
AT1G55680, AT1G62045, AT5G47970, ACA3, TAFII59, AT3G11395, OPT6, LAS1, AT2G32520, AT3G14060, AT1G14450, AT3G21690, IDD16, AT5G24640, AT3G14430, AT1G02740, AT3G52920, AT5G19250, AT1G62680, AT3G52060, AT4G28840, AT3G61170, AT4G30250, AT2G43660, AT5G18840,
AT1G30475, AT3G05425, AT3G58150, SUVR1, scpl20, AT5G05790, AT2G05270, AT5G65470, AT4G11270, FAS4, TLP8, TOM22-I, AT1G79600, AT5G20440, ABCC4, AT5G64550, MYB59, LUP5, AT3G14140, AT4G36170, AT1G19010, AT2G42110, AT5G11400, AT5G16235, PAN,
AT1G11710, AT2G43720, AT4G20690, AT5G03204, AT1G29040, AT1G71090, AT2G36600, BGLU11, RAB28, NRAMP1, AT1G80180, PUM2, SOFL1, AT1G12890, AT5G46300, NCED9, BGLU47, AT1G54520, MYB21, AT1G07485, AT5G05180, AT2G45930, GAUT13, ACS2, AT5G42290,
KCO2, EXO70H2, AT2G44060, AT3G08636, AT3G28216, AT2G41312, AT2G33720, AT4G30170, CIPK21, PME5, AT1G71015, UBP17, AT1G80831, AT5G54780, AT4G19570, AT4G12170, AT1G72090, IRT2, AT2G19930, AT3G61810, AT1G77330, AT3G59110, AT2G17920, IAMT1, LYK3,
AT4G24204, RTFL16, AT5G52850, AT1G68568, AT5G45700, GID1B, AT4G12617, AT1G77800, AT1G01240, NTL8, PIL2, AT1G29000, DXPS1, AT1G77520, AT4G10390, PNP-A, TIM44-1, AT2G24617, ALN, CSLB03, AT5G54400, AT5G46871, SCRL5, sks17, AT3G47510,
AT5G45780, AT4G13170, KICP-02, ARGAH2, AT4G38660, AT4G22310, AT1G53345, AT5G43390, AT3G58110, NUDT18, AT5G14890, AT5G23610, AT1G35290, AT5G57210, RLP38, AT4G32470, AT5G52840, AT2G45990, EML3, AT2G22620, AT2G38570, RIE1, AT1G30680, PIN1, MIR408,
AT5G57730, AT1G03100, AT2G44210, AT1G62420, AT1G53340, AT5G36260, AT4G04630, AT2G37050, AT1G17030, AT2G41990, TEM1, AT3G53830, AT4G18680, AT5G42232, AT2G31740, ATL43, AT5G18390, AT4G37810, AT4G14780, LOG2, CCD8, IQD3, AT1G45243, AT2G33200, AT1G27752,
SIRANBP, MIR447b, PIL5, AT5G55670, AT5G36160, AT3G46990, AT4G36610, AT5G01250, EC1.5, AT1G20470, LCR60, EMB3129, TOM3, AT1G02770, ATS3, AT1G80130, AT1G70040, YSL5, AT3G02100, scpl38, AT1G56400, AT3G57950, NAC004, HAOX1, AT4G22350,
RPL, GH9C3, ABI3, AT3G17130, HVA22A, WIP2, CYP704A2, SGB1, AT3G59350, NAKR2, AT2G42720, SOM, AT2G07687, AT2G38550, POK, AT1G19340, AT5G55370, AT3G17850, UTR1, FBA4, PYL2, P58IPK, AT5G12050, AT4G16550, WAKL6,
AT1G66940, AT1G60380, AT1G26590, RBP45A, BT4, AT3G18815, TY1, AT2G41980, AT1G12845, AT4G33145, AT1G68330, MYBC1, AT1G60670, bZIP4, XERICO, NUP1, RL2, AT1G53860, AT4G16260, AT1G13410, PDE340, AT4G22050, AT1G77040, AT1G54385, AT2G43320,
AT1G31875, AT5G25070, AT5G11910, AT1G05720, AT3G46668, MSI3, LCR7, SULTR1;1, AT3G14380, RLP7, GA3OX1, AT3G24420, AT1G18770, AT4G38810, AT1G34580, AT5G40340, AT1G09880, AT2G45120, GPK1, AT1G64628, RbcX2, INT1, AT1G33790, AT1G71690, AT1G75760,
AIL7, AT5G19070, UBP18, AT1G16080, TPR9, COI1, AT3G29070, AT1G31310, AT5G62570, PSY1, GID1A, ZW18, AT1G79529, AT2G16594, NEK1, MRE11, AT1G50060, AT4G23432, AT3G30841, AGO1, AT5G20180, TOC159, AT3G50880, AT2G46550, RPL27,
SIG2, MRLK, AT1G55200, AT4G32110, AT1G52220, AT4G16970, GRX4, AT3G47010, AT5G52890, AT5G42010, AT4G17245, AT2G04690, PLT2, LSF1, AT1G34110, AT4G11350, AT3G14860, AT3G47800, TAS1B, MUB1, AT1G64255, AT5G18710, CYSD2, SK13, AT5G49215,
AT3G60318, MIR160c, NDA2, AT3G06130, E12A11, AT5G28830, NADP-ME1, AT1G45229, CHAT, PP2-A15, AT3G46890, GOX1, AT5G19700, AT5G02080, PLA-I{gamma}1, AT5G60370, AT3G61180, INT4, AT1G73200, AT1G56242, SCRL10, CYP71B2, GOS12, AT4G11450, AT2G45180,
AT1G49938, MCCA, AT1G75370, VAMP725, AT1G30350, AT4G26460, AT2G27800, SLY1, NAC077, AT4G16235, AT5G41675, CTL2, ATUBC2-1, WRKY11, AT3G17140, AT4G02370, AT3G25013, SUVH1, WOX13, AT1G47765, CID12, AT3G20180, AT1G49405, AT4G22860, AT4G04200,
AT2G22280, AT4G03120, RCE1, MYB48, AT5G46920, AT1G77020, GLTP2, AT4G09750, AT5G18220, MTO1, AT1G50930, ANT, NRPD4, AT1G30760, IDD2, AT4G28100, AT1G17147, AT2G35580, NTT1, AT2G28120, AOX1C, AGP7, AT5G08750, NDB3, AT5G28060,
SEOR1, AT1G77400, BAK1, AT4G18422, AT3G10260, ADR1, FH8, GATA27, AT2G23650, RLP11, AT3G03460, AT5G42092, RS2Z33, AT4G16770, AT5G49540, AT5G11880, AT1G80640, AT3G45900, AT2G21380, SNRK2-8, AT5G57890, SFR2, RPT6A, ACYB-2, emb2731,
AT3G47020, AT1G73066, AT3G05165, EMB1006, AT4G11745, AT1G56230, AT3G20555, MBD13, AT5G38570, AT1G30200, AT4G08250, AT5G38850, AT2G30740, AT1G71080, PUB12, AT3G07090, AT5G09500, AT1G17860, BAG7, TCP20, CHX15, AT1G80750, FRU, AT1G53560, CAO,
AT2G24350, AT2G46308, HB53, RTFL4, MYB40, TGA1, AT5G51960, NRPB3, AT5G42405, WRKY42, AT1G18335, LRE, TAF12, THI2.1, TRM34, CPK29, ADC2, AT3G06870, AT5G06210, AT1G15490, AT3G29310, UGT76E12, AT3G19900, BAM5, AT5G22720,
CCC1, VFB1, CYSC1, AT1G80630, AT5G14470, OZF1, ZIP11, AT1G19330, AT2G04800, NAC101, LGT5, AT4G39360, PRK4, OWL1, AT2G19146, TRM9, AT4G11690, IQD22, RAP2.10, HOL2, AT1G51670, AT5G51950, XF1, AT1G26240, BZO2H3,
GPAT2, AT4G02160, AT2G41780, AT5G24390, AT5G20170, WRI1, CRF2, AT2G02026, AT1G67850, TIM, AT5G40690, AT3G28220, ERF104, AT3G07340, RHD6, RABH1d, AT5G38030, AT1G02810, BGAL14, P4H5, OBP1, AT1G23580, AT3G57340, RFI2, EXPA8,
TEX1, AT2G21780, FEY, AT4G32610, AT1G12760, NDC1, AT1G29540, AT2G19780, AT2G35070, AT1G25570, RSH4, VAT1, ATMDAR2, TPR6, ECT8, AT3G56590, AGL72, GA3OX2, AT1G22230, PIF4, AT3G27416, PHYD, APP1, CHX12, NSN1,
ABCG43, AT3G48960, AT3G27845, AT5G49525, AT5G05795, scpl36, AT5G41740, AT5G12910, PLPB, CIPK18, AT1G04780, AT5G59020, MAF5, RMA2, AT1G24440, CINV2, AT4G13220, AT3G49340, DRT111, AT5G10580, BTI3, PGSIP3, AT1G74929, AT3G06240, AT3G13227,
CRR42, CIPK26, AT1G45244, AT5G54930, GLK2, AOP3, AT3G48060, AT5G38170, SCPL19, COAD, AT5G23490, AT5G02700, ATCSLA15, EMB2083, AT5G16286, AT2G28725, NUDX25, AT5G13360, AT2G24420, AT4G37100, NUDT17, AT5G58750, AO1, AT3G06890, KAN,
LARP6a, AT4G33100, MYB19, AT5G11475, OFP12, UMAMIT42, AT1G79520, FIB4, AT1G10657, AT1G76940, emb2739, AT2G17525, AT1G02370, AT2G18240, CYP704B1, AT2G01370, AK-HSDH II, AT2G04810, AT1G42440, PHB1, AT4G22165, AT3G63450, AT1G78310, AT1G08220, AT4G33490,
AT3G17150, ProT3, PUM9, AT5G66910, AT5G46140, LSM8, AT1G27190, HAM2, AT5G14600, AT4G35660, AT1G04330, CYS2, GA20OX1, AT5G04750, UGT76E1, TRM13, UTR2, AT2G02060, CEP3, TT10, AT2G41920, TAG1, AT1G33870, AT3G11470, AT5G19810,
FAO3, SMO1-1, AT4G14746, SK18, AT4G13970, AT2G31560, SSP4, AT3G04860, CuAO1, DWA3, AT1G12030, NADK3, AT4G14272, AT2G23945, AT4G29240, AT1G61930, SPR1, AT4G20250, PI4K GAMMA 7, CDC6, AT1G66475, AT2G32630, AT3G06665, AT1G56700, AT4G14260,
AT5G02815, AT1G75460, AT5G02570, SKP2B, AT1G65490, VPS46.1, FIM1, EDR2, AT1G14910, AT2G02880, AT3G01085, AT5G41730, AT1G70950, AT1G74840, AT4G14360, UMAMIT9, AT1G26970, MEE29, AT1G60680, MBD1, AT4G33440, AT3G06000, AT2G44670, AT1G04684, AT1G31370,
NAC003, AT1G78730, ARP5, AT2G41090, AT2G37670, GALS3, POLGAMMA1, AT3G24860, AT5G48790, AT1G37020, MEE55, AT5G55410, SCL3, FCA, TET3, AT2G27228, AT5G11930, AT1G58400, AT3G53740, AT3G27809, APC2, LST8-2, MIR170, AT1G49245, AHL19,
iqd2, TBL30, AT5G18590, AT5G35560, AT2G44600, AT1G70949, AT2G18090, TRFL5, GLU2, AT3G01329, AT1G11160, AT2G41770, AT4G35670, AT3G22142, AT3G04250, AT3G08630, AT5G43066, AT1G65830, AT4G28790, ASPGB1, AT1G78200, DL1, AT3G58800, CIPK15, UGT73C6,
AT5G37740, AT5G65960, AT4G12820, AT3G59940, DABB1, AT1G72125, AT5G55180, ERF15, AT5G11350, JASON, CDG1, AT5G66820, AT2G35155, AT4G09110, AT4G28380, AT1G18773, AT5G62360, REV3, AT1G73620, AT2G01210, AT5G01850, AT2G23700, JMJ18, RHA1, AT5G66330,
ABCB22, AT2G08986, AT2G42425, AT5G67170, AT4G34180, PHYB, AT4G08345, AT4G17800, AT5G17262, AT3G18280, AT2G18860, AT3G08640, AT3G29080, AT4G22750, MES19, MTM1, NTL9, PAO1, AT3G14595, AT1G24130, VPS20.1, EMB2754, AT5G38260, AT2G02840, AT3G58080,
AT3G57640, AT5G13620, TRI, FLA17, MSL10, AT2G35760, AT2G22050, AT2G19940, AT3G13686, AT3G12965, AT2G06420, LrgB, AT5G41614, GP ALPHA 1, AT2G24880, BLH7, ERF10, AT1G22810, AT4G01150, AT3G59300, BPC1, RABB1a, AT4G35070, AT5G01210, TCP1,
AT5G51580, AT2G22580, AT2G34950, RPT2, FUS9, AT1G17010, AT2G09795, GXMT1, SWEET6, AT2G22802, AT2G33630, SAUR36, AT5G16285, CTR1, UMAMIT6, AT3G51140, AT5G04780, NAP, AT5G61260, ACS10, AT1G67690, UGT72B3, SOB3, CBF4, AT2G43760,
AT4G26400, AT3G59170, AT1G57630, AT4G14730, MYB49, AT3G51220, AT4G33800, AT2G46420, EMB2654, AT5G41180, TBL10, AT1G28240, SIGA, AT3G07500, AT3G45940, ASP2, UFO, UPM1, AT1G55205, AT1G63010, ATH1, IQD25, AT3G45660, AT4G01580, AT1G15590,
DOF2, UGT76E11, AT3G54910, AT1G71866, IDD1, AT5G02710, Phox2, AT1G71000, AT4G37240, AT1G15940, SEC, AT1G52990, RNR1, AT1G07870, AT1G28140, AT4G11405, AT5G01650, NET3A, SINAT2, AT1G33590, AT3G63210, AT4G08395, MBD12, AT3G07055, AT4G30662,
PUM11, RPN10, AT1G10750, PAE1, HSP60-2, ATI1, AT5G36960, AT3G48790, AT2G02103, AT2G36170, AT1G67310, AT4G26470, LBO1, AT5G15260, MYC2, NF-YB3, AT2G47560, ZFN1, ATG18H, SUVH5, AT5G56369, ASL15, AT2G38870, AT2G24440, AT3G61962,
AT1G58007, AT1G29530, AT1G22882, PP7, AT4G02410, AT3G01720, AT1G21080, SPPL5, AT2G03410, AT3G29430, NAC086, AT5G40090, AT4G13160, AT1G12870, AT1G06640, AT2G24950, AT1G64190, AT1G10310, AT4G00165, ATSDI1, AT4G33830, PP5.2, AT4G30880, Cand7, WRKY62,
AT1G69990, AT4G31430, PSD3, PGL2, ATG13, AT1G67520, SYP124, AT4G36000, AT1G69790, ZFHD1, ATGP4, XRCC2, AT4G29103, AT5G48657, AT2G25480, AT1G43665, TUB8, AT1G25988, AT1G07135, AT3G05270, ZFP3, AT1G21740, AT3G24068, AT4G29090, AT5G05640,
AT3G25011, PKS4, AT4G21745, AT1G48280, XIJ, AT1G52618, AT3G05830, AT4G14270, AT3G17460, AT3G44510, AT2G30600, AT2G35637, AT1G77580, INVH, AT2G18670, SAMDC, AT4G15620, GRP23, AT2G07521, AT3G20390, PLL1, AT3G53235, SMO2-1, AT5G29054, AT5G15265,
AT3G01730, AT2G41590, AT3G22220, AT5G61560, PQL3, AT1G76480, CYP704A1, AT3G08680, AT3G15720, AT3G27480, AT5G49920, ISA1, ASG5, AT1G29270, AT3G07260, AT5G40030, ACA8, MPS1, AT1G19460, MIR404, AT4G15160, AT1G03710, AT2G25200, AT2G31550, ATKRS-1,
TPR1, AT3G22240, AT3G22070, AT1G27930, AT1G54420, NAD-ME1, AT3G27150, ATB BETA, AT4G37190, NAGS1, AT3G29305, AT3G19100, AT4G22470, EEL, AT4G14315, MEE69, AT5G57123, AT4G26410, AT5G52815, AT1G80570, AT5G48310, AT1G48180, AT5G12000, PYL11, AT3G17720,
SAG12, AT2G22660, AT4G21910, RPI2, LHW, AT1G13608, PES2, AT1G77660, SLAH2, AT3G62860, AT2G01920, PHT1;7, BLH8, CEV1, AT1G48590, SWEET7, AT2G19160, AT1G64450, RHS8, PCR2, RLP23, AT1G47780, AT4G15390, AT5G41460, AT1G16950,
AT2G21520, AT3G54450, AT4G22305, AT4G37560, AT2G24410, AT1G54217, AT3G26820, PMEPCRA, AT4G11310, CRK3, CAMS1, AT3G52070, AT2G40120, AAE15, AT5G52180, AT4G22740, FRO8, XLG1, WNK10, AT2G44798, ATDUF1, AT3G05980, AT1G64150, MIR156g, AT5G47550,
AT3G03230, AT3G02468, AT3G62110, AT4G05470, AT4G35500, AT5G14360, AT5G51812, FOP1, AT5G25990, GSTU16, DFO, ACHT3, AT1G60630, AT5G55570, AT3G13180, AT5G58110, SCPL13, AT3G61540, AT4G29100, AT5G11650, AT5G51340, MYB27, AT1G34470, AT1G28150, AT1G68185,
U2.2, ARFA1D, ARAD1, AT4G16150, AT4G18230, AT5G06980, HIK, AT1G68070, AT5G58100, NCED5, AT3G05430, AT4G35980, AT5G39895, MYB1, SLP2, AT4G17420, MIR167d, AT5G18770, AT1G70750, cwINV6, AT5G65040, LBD29, AT5G05090, CRR21, AT3G50695,
AT5G44680, AT1G62370, AT1G29030, PDCB5, AT1G02470, AT1G63240, AT1G56310, AT4G21020, CRU3, AT4G26940, AAP6, AT1G61795, AT1G29120, AT1G10850, AT1G32375, AT1G31250, PPa2, AT4G01180, VIP2, SLAH4, AT5G64730, CYP71B26, AT4G20095, AT2G17710, AT3G63006,
ACD32.1, IBR5, AT5G52750, AT5G17795, MEE8, AT2G41800, AT4G20840, ELIP2, MYB66, AT1G20310, BSMT1, AT2G33260, AT4G29310, AT2G03913, AT5G40050, AT3G44630, AT2G46662, AT1G44970, OASB, AT5G04920, AT3G09550, HDG11, AT2G22650, GLR2.7, SESA5,
AT4G28260, TBL38, AT4G17430, AT4G22360, ATAF1, AT5G37530, 5-FCL, AT4G34480, NAC049, AT5G61310, DIS2, AT5G66860, YAB2, AT5G24870, AT5G55770, AT4G18690, ELC, AT3G12585, PBE1, CYP71B7, AT4G36635, IQD16, WRKY9, TT8, NAC023,
AT1G48540, AT4G10490, PP2-B1, AT5G49110, AT3G48410, AT4G14530, AT3G55290, AT4G32390, AT5G57785, emb1129, AT1G49940, AT5G03230, IAR4, AT2G28790, AT1G07030, AT3G23940, UGT71C1, AT2G37362, ATIM, AT4G05071, ARPN, AT5G44820, AT4G21970, AT5G43910, GSTU23,
CRS1, AT1G12660, ABCB15, AT1G77790, AT1G06470, CYP93D1, AT4G21010, MEE44, AT3G25960, TRM28, AT1G63880, AT5G01150, AT5G67488, DXR, AT5G52410, AT2G38544, AT1G03103, AT4G16380, AT5G13030, AT5G40847, AT3G54440, ATL15, LBD21, AT5G58930, AT4G30130,
AT4G01280, TPR13, AT5G39471, AT1G70000, AT1G28930, AT3G61678, ENODL15, GlcNAc1pUT2, ASG1, NAK, CARB, MAP70-5, CB5LP, AT5G35405, AT5G22560, ETG1, AT5G59732, ATG12A, AT4G36648, AT4G09520, UGT74F2, NTMC2T6.2, AT2G26440, ATX1, AT5G65590,
RLK, BBX27, AT4G25580, AT1G70020, CRK2, AT1G53380, MYB56, AT4G31830, DPL1, BAP1, AT5G09630, HK2, AT1G21950, SGR2, AT1G78190, HB18, AT5G25170, RABA2c, AT4G31805, AT3G51540, AT1G22890, AT1G21864, AT5G57625, AT5G58090, AT2G13450,
ACS5, AT5G43440, MIR166c, AT3G63003, AT3G27320, EDA31, AT1G58110, AIF1, AT4G11040, AT1G59675, BRM, AT1G08985, PRAF1, AT3G09540, AT4G17240, AT2G28320, PUX1, LCR53, AT3G02910, LNG2, AT5G35870, AT3G26750, AT4G15545, AT5G52050, AT5G49100,
AT1G03810, AT1G16170, SAG29, AT3G25700, AT-HF, AT5G61280, CYP81F2, AT1G77885, AT3G23633, ARI16, KLCR3, AT2G26680, AT5G66390, ORA47, WRKY4, Erv1, PAP10, WRKY36, AT4G11300
